Organism: Homo sapiens
Source: miEAA, NPInter mature

microRNAs (40):
hsa-miR-376c-3p, hsa-miR-597-5p, hsa-miR-10b-3p, hsa-miR-3150a-3p, hsa-miR-433-3p, hsa-miR-520c-3p, hsa-miR-516b-3p, hsa-miR-297, hsa-miR-512-3p, hsa-miR-590-3p, hsa-miR-105-3p, hsa-miR-575, hsa-miR-609, hsa-miR-3175, hsa-miR-1273c, hsa-miR-24-2-5p, hsa-miR-429, hsa-miR-32-3p, hsa-miR-21-3p, hsa-miR-602, hsa-miR-665, hsa-miR-501-3p, hsa-miR-383-5p, hsa-miR-216a-3p, hsa-miR-502-3p,
hsa-miR-373-3p, hsa-miR-618, hsa-miR-3140-3p, hsa-miR-200c-3p, hsa-miR-875-3p, hsa-miR-568, hsa-miR-124-3p, hsa-miR-1301-3p, hsa-miR-92a-2-5p, hsa-miR-192-3p, hsa-miR-27b-3p, hsa-miR-567, hsa-miR-4272, hsa-miR-583, hsa-miR-640

microRNA set: GBAS
